Organism: Danio rerio
Source: Gene Ontology annotations
Aspect: molecular function
Evidence codes: IEA electronic annotation

Genes annotated directly (1):
- pikfyve (phosphoinositide kinase, FYVE finger containing): enables, IEA

GO term: 1-phosphatidylinositol-5-kinase activity
Catalysis of the reaction: a 1-phosphatidyl-1D-myo-inositol + ATP = a 1-phosphatidyl-1D-myo-inositol 5-phosphate + ADP + H+.
Identifier: GO:0052810
Synonyms: 1-phosphatidylinositol 5-kinase activity
Parent terms: is a phosphatidylinositol kinase activity
